Organism: Mus musculus
Source: Gene Ontology annotations
Aspect: biological process
Evidence codes: IDA direct assay; IEA electronic annotation; IMP mutant phenotype; ISO sequence orthology; ISS sequence or structural similarity

Genes annotated directly (15):
- Acacb (acetyl-Coenzyme A carboxylase beta): involved in, ISO; IEA
- G6pd2 (glucose-6-phosphate dehydrogenase 2): involved in, IEA; ISO
- G6pdx (glucose-6-phosphate dehydrogenase X-linked): involved in, IEA; ISO
- H6pd (hexose-6-phosphate dehydrogenase (glucose 1-dehydrogenase)): acts upstream of or within, IDA PMID:12831846 | involved in, IEA
- Pgd (phosphogluconate dehydrogenase): involved in, IEA; ISS; ISO
- Pgls (6-phosphogluconolactonase): involved in, IEA; ISO
- Prps1 (phosphoribosyl pyrophosphate synthetase 1): involved in, IMP PMID:24855946; IEA
- Prps1l3 (phosphoribosyl pyrophosphate synthetase 1-like 3): involved in, IEA
- Prps2 (phosphoribosyl pyrophosphate synthetase 2): involved in, IMP PMID:24855946; IEA
- Rbks (ribokinase): involved in, IDA PMID:13405914; IEA
- Rpe (ribulose-5-phosphate-3-epimerase): involved in, IDA PMID:5360673; IEA; ISS; ISO
- Rpia (ribose 5-phosphate isomerase A): involved in, IDA PMID:5360673; IEA; ISO
- Shpk (sedoheptulokinase): involved in, IEA
- Taldo1 (transaldolase 1): involved in, IDA PMID:13405914; IMP PMID:19436114; IDA PMID:5360673; IEA; 1 more
- Tkt (transketolase): involved in, IDA PMID:13405914; IDA PMID:5360673; ISO; IEA

Further genes annotated to more specific terms (1):
Tktl2

GO term: pentose-phosphate shunt
The metabolic process in which glucose-6-phosphate is oxidized to form carbon dioxide (CO2) and ribulose 5-phosphate, coupled to reduction of NADP+ to NADPH; ribulose 5-P then enters a series of reactions that can yield biosynthetic precursors (ribose-5-phosphate and erythrose-4-phosphate) and glycolytic intermediates (fructose-6-phosphate and glyceraldehyde-3-phosphate).
Identifier: GO:0006098
Synonyms: hexose monophosphate pathway; pentose phosphate pathway; pentose phosphate shunt; pentose-phosphate pathway
Parent terms: is a NADPH regeneration; is a glucose 6-phosphate metabolic process
Child terms with annotated genes: pentose-phosphate shunt, oxidative branch (5); pentose-phosphate shunt, non-oxidative branch (6)
